GO0042731 ph domain binding
Mus musculus, miEAA, miRWalk GO mature

microRNAs (6):
- mmu-let-7b-5p
- mmu-miR-340-5p
- mmu-miR-324-3p
- mmu-miR-181a-5p
- mmu-miR-30e-5p
- mmu-miR-149-5p
